# ELK1 (ETS transcription factor ELK1) (part 3 of 3)

Organism: Homo sapiens
Source: UniBind robust binding sites
Method: ChIP-seq peaks with a well-placed motif match, within 1000 bases of a transcription start site; from most of the collection's experiments

Genes with a site, most supported first, continued:
STN1, GSTO2, MIR4482, XPNPEP1, PDCD4, ENSG00000203497, SHTN1, AC023283.1, PDZD8, FAM204A, LINC00867, BAG3, ENSG00000282413, MCMBP, IKZF5, ACADSB, BCCIP, PTPRE, C10orf143, CYP2E1, SIGIRR, HRAS, LRRC56, TOLLIP, TOLLIP-DT,
RRM1, TRIM21, ENSG00000291144, FHIP1B, CNGA4, RRP8, ILK, AC091564.2, ZNF214, NLRP14, ZNF143, ZNF143-AS1, WEE1, AMPD3, UEVLD, E2F8, NAV2, ENSG00000270607, TCP11L1, ACCS, CRY2, MADD, MTCH2, FNBP4, SLC43A3,
ENSG00000255146, LPXN, ZFP91, ENSG00000255073, LINC02739, ENSG00000255139, PATL1, TMEM216, SYT7, DAGLA, FADS2, FADS1, UBXN1, POLR2G, STX5, STX5-DT, NAA40, VEGFB, AP001453.1, RASGRP2, EHD1, CAPN1, CAPN1-AS1, SLC25A45, NEAT1,
ENSG00000278050, ENSG00000278144, ENSG00000289883, EHBP1L1, ENSG00000289339, ENSG00000290026, MAP3K11, RELA, RELA-DT, RNASEH2C, AP5B1, FOSL1, RAB1B, ENSG00000254762, YIF1A, SLC29A2, RBM4B, RN7SL12P, SPTBN2, PC, KDM2A, AP001885.2, CORO1B, AIP, NUDT8,
ENSG00000255606, RNF121, XNDC1N, XNDC1N-ZNF705EP-ALG1L9P, LAMTOR1, CLPB, RELT, MRPL48, PAAF1, COA4, SPCS2, XRRA1, OR2AT4, ENSG00000284722, KLHL35, CLNS1A, RSF1, AAMDC, NDUFC2, NDUFC2-KCTD14, ALG8, KCTD21-AS1, USP35, KCTD21, FAM181B,
CCDC90B, ENSG00000255234, TMEM126A, PICALM, CEP295, TAF1D, BKGD, ENSG00000284057, FUT4, CCDC82, JRKL, FDX1, SIK2, CFAP68, FDXACB1, ENSG00000258529, PTS, TAGLN, ATP5MG, AP001267.1, ENSG00000285827, AP001267.4, DPAGT1, ENSG00000289124, SPA17,
SIAE, TMEM218, ENSG00000289631, PKNOX2, PKNOX2-DT, HYLS1, TIRAP, ST3GAL4, ACAD8, THYN1, LINC02714, NINJ2, NINJ2-AS1, WNK1, FBXL14, ENSG00000256837, ITFG2, ITFG2-AS1, ENSG00000258325, PARP11, CD9, VAMP1, PIANP, C1RL, C1RL-AS1,
NECAP1, ENSG00000279865, MAGOHB, WBP11, C12orf60, STRAP, EPS8, ENSG00000255968, INTS13, FGFR1OP2, ERGIC2, SINHCAF, FLJ13224, ETFBKMT, AMN1, AMN1-AS1, ALG10, REDIC1, PDZRN4, ARID2, SLC38A1, SLC38A4-AS1, ASB8, ZNF641, AC090115.1,
CACNB3, ARF3, ENSG00000272822, KMT2D, TUBA1B, TUBA1C, ENSG00000258101, NCKAP5L, BCDIN3D-AS1, SMARCD1, DIP2B, ATF1, LETMD1, KRT80, KRT8, EIF4B, SLC61A1, PFDN5, ENSG00000288663, MYG1, MYG1-AS1, SP1, COPZ1, OR10AE3P, CD63,
CD63-AS1, PA2G4, AC034102.6, RNF41, CS, ENSG00000257303, ENSG00000144785, CNPY2, PAN2, STAT2, AC026120.3, R3HDM2, R3HDM2-DT, DDIT3, LOC128125814, PIP4K2C, OS9, AGAP2-AS1, TSPAN31, TSFM, RXYLT1, KICS2, ENSG00000243024, SAXO6, RAP1B,
ENSG00000289173, SLC35E3, CPSF6, YEATS4, FAABTP, TBC1D15, TRHDE, ENSG00000236333, PHLDA1, ENSG00000257839, E2F7, PAWR, LIN7A, SLC6A15, ALX1, DUSP6, AC010201.3, SLC25A3, SCYL2, DEPDC4, NUP37, PARPBP, TDG, UQCC6, ENSG00000288744,
PWP1, PRDM4, WSCD2, FICD, LINC01498, GIT2, VPS29, RAD9B, ENSG00000278993, PPTC7, ALDH2, ERP29, TMEM116, SDSL, LINC01234, MAP1LC3B2, SPRING1, RNFT2, RFC5, PXN, COX6A1, ENSG00000111780, CAMKK2, ORAI1, AC084018.1,
CFAP251, RSRC2, KNTC1, SNRNP35, DHX37, AACS, ZNF605, LOC124903064, TPTE2-AS1, IFT88, LOC105370103, SKA3, MRPL57, RNF6, AL138966.2, MTIF3, ENSG00000289827, HSPH1, N4BP2L2, RFC3, ALG5, FOXO1, SLC25A15, KBTBD6, KBTBD6-DT,
VWA8, VWA8-AS1, AKAP11, TNFSF11, SMIM2-AS1, LCP1, SUCLA2, NUDT15, MED4, TRIM13, MIR3613, RNASEH2B, ENSG00000233672, NEK3, DIAPH3, PCDH9, RAP2A, AL442067.3, TPP2, BIVM, NAXD, NAXD-AS1, ATP11A, ENSG00000274922, ADPRHL1,
CDC16, ENSG00000259060, ENSG00000259130, HNRNPC, SUPT16H, LOC107984643, CHD8, DAD1, OXA1L, OXA1L-DT, RBM23, ENSG00000237054, EMC9, RNF31, PSME2, ENSG00000259529, SDR39U1, ENSG00000258744, NKX2-1, ENSG00000257520, FKBP3, FANCM, MDGA2, RPL36AL, MGAT2,
TMX1, GNG2, BMP4, GCH1, DLGAP5, TMEM260, TOMM20L, ENSG00000258658, JKAMP, L3HYPDH, TRMT5, SLC38A6, CDC50B, WDR89, LOC105370532, MTHFD1, ENSG00000234911, PALS1, EXD2, SIPA1L1, ZFYVE1, PSEN1, MIDEAS-AS1, YLPM1, ACYP1,
AF111167.1, ENSG00000289340, TTLL5, ERG28, TMED8, SAMD15, AHSA1, VIPAS39, SPTLC2, SNW1, SLIRP-OT1, STON2, SEL1L, AL133467.2, ATG2B, GSKIP, PAPOLA, ENSG00000260806, YY1, ENSG00000258982, BEGAIN, LINC00523, DYNC1H1, TRAF3, BAG5,
COA8, ENSG00000256500, CEP170B, GABRB3, TJP1, AC022613.2, MTMR10, ENSG00000259720, KLF13, TSLIG3B, ENSG00000259269, CCDC32, DNAJC17, ZFYVE19, EXD1, CHP1, EHD4, PLA2G4E-AS1, SERINC4, HYPK, GOLM2, ENSG00000289277, CTDSPL2, ENSG00000259595, EIF3J,
EIF3J-DT, TRIM69, SLC28A2-AS1, AC051619.11, AFG2B, SLC12A1, MYEF2, CTXN2, SHC4, EID1, SECISBP2L, GABPB1, ENSG00000244879, GABPB1-IT1, USP8, TRPM7, LOC128092252, SCG3, ENSG00000259709, MYO5A, GTF2A2, BNIP2, ENSG00000259238, TLN2, HERC1,
CIAO2A, ENSG00000259635, PLEKHO2, ENSG00000249240, RNU5A-1, RNU5B-1, MAP2K1, LCTL, GLCE, RPLP1, ENSG00000260173, CD276, CYP1A1, SCAMP2, PPCDC, ENSG00000260483, PTPN9, AC105020.6, SNX33, ETFA, SKIC8, AC090607.5, IREB2, PSMA4, TMED3,
ZFAND6, FAH, MESD, TLNRD1, LOC128071545, SNHG21, AC105339.6, ENSG00000291212, MRPS11, MRPL46, MFGE8, WDR93, PEX11A, MAN2A2, HDDC3, FAM174B, IGF1R, LUNAR1, SPATA41, PCSK6, PCSK6-AS1, MPG, LUC7L, PGAP6, RPL23AP5,
METTL26, UBE2I, AC120498.9, MSRB1, RPS2, ENSG00000255198, ENSG00000255513, SNORA78, MLST8, PGP, RNPS1, ENSG00000260778, SRRM2, PRSS30P, LOC124903629, ZNF205, AC025283.2, ZNF597, LINC01569, HMOX2, NMRAL1, ALG1, HAPSTR1, MRTFB, ENSG00000262470,
AC130650.1, NTAN1, CEP20, ABCC1, UQCRC2, AC092119.2, PRKCB, LCMT1, LCMT1-AS1, SBK1, LOC124903670, ATXN2L, AC145285.3, NFATC2IP, SPNS1, ENSG00000261067, CDIPT, CDIPTOSP, AC120114.2, YPEL3, YPEL3-DT, DCTPP1, ZNF688, AC002310.2, ZNF785,
AC093249.2, SRCAP, SRCAP-AS1, RNF40, CFAP119, BCL7C, MIR762, AC135048.2, CTF1, ORAI3, ENSG00000261487, ENSG00000261092, IRX3, AC018553.2, RSPRY1, PSME3IP1, KIFC3, USB1, ZNF319, MMP15, ENKD1, C16orf86, GFOD2, THAP11, MIR6773,
AC020978.4, HAS3, VPS4A, WWP2, CMTR2, LOC102723786, ZNF19, AP1G1, ATXN1L, WDR59, KARS1, ENSG00000166848, DYNLRB2, ENSG00000259867, CMC2, CENPN, ENSG00000286221, CMIP, SDR42E1, MBTPS1, ENSG00000260018, LINC02139, AC135012.2, LINC02135, ENSG00000268754,
FENDRR, BANP, MVD, SNAI3-AS1, GALNS, TRAPPC2L, AC135782.3, ANKRD11, ENSG00000197912, URAHP, LIAT1, LOC105371430, YWHAE, MYO1C, RPA1, SMYD4, MIR212, MIR132, HIC1, SGSM2, CTNS, SHPK, ENSG00000262304, EMC6, TAX1BP3,
HASPIN, ZZEF1, CYB5D2, ANKFY1, MYBBP1A, MINK1, PFN1, SPAG7, AC004771.4, ZFP3, ZFP3-DT, ZNF232, ZNF232-AS1, AC004706.1, MIR4520-1, MIR4520-2, RNASEK-C17orf49, BACC1, SLC16A13, CLDN7, ENSG00000262302, AC003688.2, EIF5A, GPS2, TMEM107,
ENSG00000266824, RANGRF, KRABD2, AC135178.4, USP43, AC118755.2, LINC02093, NCOR1, AC093484.2, SNHG29, ENSG00000277108, FLCN, ENSG00000264187, GID4, ATPAF2, LLGL1, FLII, EPN2, AKAP10, USP22, MAP2K3, WSB1, MIR4522, RPL23A, SNORD42B,
AC010761.6, MYO18A, TAOK1, AC068025.1, MIR4523, SSH2, EFCAB5, NSRP1, AC104984.2, hsa-mir-423, MIR423, MIR3184, ZNF207, MIR632, PSMD11, CDK5R1, CCT6B, ZNF830, AP2B1, SRCIN1, RPL23, SNORA21, STARD3, CASC3, LOC105371773,
KRT12, JUP, STAT5B, AC099811.5, COASY, PTGES3L-AARSD1, RUNDC1, PTGES3L, IFI35, RPL21P4, BRCA1, NBR2, NBR1, ENSG00000267002, ENSG00000267340, LINC00910, RNU2-4P, ENSG00000288909, MPP2, G6PC3, ATXN7L3, UBTF, ITGA2B, CDC27, COPZ2,
MIR152, SNX11, HOXB7, ENSG00000229944, DLX4, PPP1R9B, LUC7L3, VEZF1, ENSG00000280233, SRSF1, ENSG00000266086, ENSG00000279069, MIR4736, LOC124904154, SMG8, RNFT1, RNFT1-DT, HEATR6, ENSG00000267416, LINC02875, INTS2, MRC2, ENSG00000279713, PRR29, ERN1,
ENSG00000289957, SNORD104, SNHG25, SNORA50C, ENSG00000281311, AXIN2, CEP112, AC006947.1, SLC16A6, ARSG, SLC39A11, CDC42EP4, MRPL58, ARMC7, GRB2, MIR3678, TMEM94, LLGL2, H3-3B, WBP2, AANAT, UBE2O, SNHG16, AC015802.4, MFSD11,
SRSF2, MIR636, AC021683.5, TMC6, SCAT1, CBX4, SLC26A11, SGSH, ENSG00000185168, AC110285.4, FAAP100, NPLOC4, TSPAN10, SLC25A10, LRRC45, CENPX, FASN, CSNK1D, ENSG00000287737, FOXK2, QTGAL, DLGAP1-AS6, GNAL, MPPE1, AP001269.4,
CEP76, PSMG2, SEH1L, GREB1L, MIB1, NPC1, DSG2, DTNA, DYM, CXXC1, AC090340.1, SERPINB8, LOC105372165, TIMM21, FBXO15, CNN2, CIRBP, CIRBP-AS1, RPS15P9, MBD3, UQCR11, ENSG00000267059, TCF3, KLF16, CSNK1G2,
AP3D1, AC092068.1, MIR7850, GNA15-DT, TJP3, EEF2, YJU2, ENSG00000280247, HDGFL2, FEM1A, AC005523.1, PTPRS, HSD11B1L, MICOS13, MLLT1, ALKBH7, GTF2F1, ENSG00000214347, MIR6790, CRB3, MCOLN1, STXBP2, AC008763.1, ENSG00000167774, RPS28,
NDUFA7, ZNF317, ICAM5, ICAM4-AS1, ENSG00000167807, FDX2, CDC37, MIR1181, ILF3, ILF3-DT, MIR199A1, LDLR, RAB3D, TMEM205, CCDC159, ELOF1, ZNF833P, ZNF20, ZNF799, ENSG00000268744, ENSG00000196826, ZNF564, GET3, LYL1, RFX1,
AC022098.4, PKN1, DNAJB1, AKAP8, AC005785.1, CYP4F11, MED26, ENSG00000141979, MYO9B, HAUS8, OCEL1, MAP1S, RPL18A, ENSG00000273654, MPV17L2, LSM4, ELL, NR2C2AP, GMIP, ZNF101, ENSG00000266904, ZNF56P, UQCRFS1, UQCRFS1-DT, ZNF507,
NUDT19, ENSG00000267475, CEP89, FAAP24, ZNF302, SCGB2B2, ENSG00000279329, HAUS5, HAUS5-DT, CAPNS1, ZNF566, ZNF566-AS1, ZNF567, ENSG00000225975, ZNF850, ZNF850-DT, ZNF790-AS1, ZNF829, ZNF568, ZNF420, AC010632.1, ZNF570, ZNF569, ZFP30, SPINT2,
AC005625.1, SPRED3, MAP4K1, EIF3K, ACTN4, HNRNPL, AC011455.1, SIRT2, NFKBIB, SUPT5H, DYRK1B, FBL, PSMC4, ZNF546, CCNP, PLD3, C19orf47, SERTAD1, AC010271.2, RAB4B, ENSG00000171570, CCDC97, LOC105372401, ARHGEF1, DEDD2,
GSK3A, ENSG00000279539, CIC, PAFAH1B3, PHLDB3, ZNF575, ZNF227, TRAPPC6A, BLOC1S3, VASP, OPA3, GIPR, QPCTL, SNRPD2, CALM3, PPP5D1P, AC008622.2, MIR3190, MIR3191, BBC3, KPTN, ENSG00000268061, BICRA, AC010519.1, BICRA-AS2,
NOP53, LMTK3, DBP, SEC1P, FUT1, GYS1, RUVBL2, AC011450.1, RPS11, PRR12, PRMT1, AP2A1, FUZ, MED25, AC008655.2, C19orf48P, ETFB, AC008750.5, ENSG00000268889, ENSG00000269388, LINC01530, ZNF841, ZNF616, ZNF528, ZNF528-AS1,
ZNF347, LENG9, ENSG00000267265, TNNI3, RPL28, C19orf85, ENSG00000279063, ZNF628, ENSG00000269859, ZNF580, AURKC, ZNF419, ENSG00000268107, ZNF773, ZNF550, ZNF211, ZNF671, ZNF776, ENSG00000268750, ZNF587B, RPS5, MIR4754, TMEM18, TMEM18-DT, SNTG2,
SNTG2-AS1, EIPR1, RSAD2, CMPK2, ENSG00000236008, RRM2, HPCAL1, LOC101929691, ROCK2, RN7SKP168, KCNS3, LINC01376, MIR4757, TTC32, ENSG00000271991, PUM2, AC012506.2, WDCP, NCOA1, RAB10, MPV17, EIF2B4, SNX17, ENSG00000227938, PPP1CB,
LOC100505774, WDR43, ENSG00000119812, NDUFAF7, CEBPZ, SRSF7, GEMIN6, DHX57, MORN2, EML4, EML4-AS1, TTC7A, MCFD2, CRYGGP, ERLEC1, ENSG00000115239, SPTBN1, PPP4R3B-DT, PPP4R3B, FANCL, AC007250.1, B3GNT2, MDH1, WDPCP, ETAA1,
LINC01829, APLF, FBXO48, PROKR1, MXD1, LINC01816, VAX2, MCEE, MPHOSPH10, SPR, FBXO41, SEMA4F, POLE4, KCMF1, ENSG00000290085, TGOLN2, ENSG00000290110, RETSAT, ELMOD3, MAT2A, PARTICL, POLR1A, PTCD3, MRPS5, ANKRD39,
ACTR1B, LOC124900516, VWA3B, AC079447.1, C2orf15, CNOT11, TSLIG2, ENSG00000272994, FHL2, LIMS1, GCC2-AS1, RANBP2, AC017002.6, TMEM87B, PSD4, RABL2A, RPL23AP7, DDX18, INSIG2, IWS1, WDR33, SAP130, CCNT2, ENSG00000224043, R3HDM1,
ZRANB3, UBXN4, ENSG00000232606, ENSG00000287115, MMADHC, MMADHC-DT, ARL6IP6, PRPF40A, MARCHF7, AC009961.1, GRB14, B3GALT1, AC073050.1, SSB, UBR3, ERICH2, ENSG00000234350, PDK1, ENSG00000225205, GPR155, ENSG00000226853, ATF2, MIR933, AC096649.1, HNRNPA3,
AC079305.3, MIR4444-1, PRKRA, PJVK, ENSG00000237298, UBE2E3, ENSG00000236153, WDR75, ENSG00000288866, ANKAR, GLS, AC005540.1, ANKRD44, C2orf69, LOC101927687, TYW5, MAIP1, SGO2, AOX1, NDUFB3, HYCC2, SUMO1, NOP58, FAM117B, KLF7,
MIR7845, CREB1, ENSG00000223725, IDH1, IDH1-AS1, RPE, AAMP, PNKD, CTDSP1, WDFY1, ENSG00000286239, MRPL44, SP140L, CAB39, ITM2C, PTMA, ENSG00000289018, USP40, AC112721.2, RAB17, RAB17-DT, HES6, NDUFA10, ENSG00000233806, ZCCHC3,
FAM110A, ENSG00000226644, ENSG00000286022, AL121899.4, MRPS26, ADISSP, PANK2, ENSG00000229539, AL356414.1, SMOX, GPCPD1, SHLD1, ANKEF1, SNX5, MGME1, SEC23B, DTD1, LINC00652, LCDR, NAA20, NXT1, ENSG00000234832, CST3, PYGB, NINL,
NANP, ZNF337-AS1, FRG1CP, ENSG00000291100, DUX4L34, POFUT1, PLAGL2, MAPRE1, CDK5RAP1, ENSG00000288878, EIF2S2, AHCY, ITCH, ENSG00000289720, MYH7B, GSS, TRPC4AP, MROH8, RPN2, PLCG1, PLCG1-AS1, L3MBTL1, SERINC3, SULF2, PREX1,
STAU1, KCNB1, SNAI1, UBE2V1, LINC01270, KCNG1, PMEPA1, NKILA, VAPB, GNAS-AS1, ENSG00000274491, ENSG00000275069, NELFCD, ENSG00000285091, ATP5F1E, ENSG00000289837, PRELID3B, SYCP2, FAM217B, LSM14B, ENSG00000289236, PSMA7, SS18L1, AL357033.3, MIR124-3,
YTHDF1, PTK6, DNAJC5, OPRL1, RGS19, C21orf91, SOD1, ENSG00000234509, URB1, ENSG00000256073, OLIG1, AP000282.1, TMEM50B, RCAN1, ENSG00000288711, ENSG00000159216, CBR1, ENSG00000289001, SIM2, AP000697.1, AP001432.1, DYRK1A, AP001437.1, AP001437.2, ETS2,
ZBTB21, ZNF295-AS1, ABCG1, PDXK, ITGB2, ADARB1, SSR4P1, ENSG00000288885, PCNT, MIR648, SLC25A1, CLTCL1, ENSG00000287146, UFD1-AS1, C22orf39, SEPTIN5, SEPT5-GP1BB, ARVCF, LINC00896, UBE2L3, LOC107985532, MIR301B, PPM1F, ENSG00000224086, BCR,
GUSBP11, ENSG00000290440, KIAA1671, SEZ6L, LOC105372971, TFIP11, TFIP11-DT, HSCB, CHEK2, CCDC117, ASCC2, DRG1, EIF4ENIF1, AL096701.4, PISD, DEPDC5, MCM5, LGALS1, MIR658, MAFF, TNRC6B, ENSG00000261202, MRTFA, RANGAP1, TOB2,
ENSG00000289841, SNU13, C22orf46P, TTLL12, EFCAB6, EFCAB6-DT, SMC1B, RIBC2, ENSG00000197182, PIM3, MIR6821, RABL2B, RPL23AP82, SETMAR, GRM7, TSEN2, LINC00620, VN1R20P, FGD5P1, SLC6A6, TBC1D5, LOC105376975, SGO1, ENSG00000231304, UBE2E2,
UBE2E2-DT, UBE2E1, ENSG00000223791, EOMES, LRRFIP2, ENSG00000290046, GOLGA4, GOLGA4-AS1, EIF1B, ENTPD3-AS1, SEC22C, NKTR, C3orf86P, ENSG00000236869, ZNF501, FYCO1, ENSG00000288717, CCDC12, NBEAL2, ENSG00000228350, NDUFAF3, MIR191, USP4, INKA1, SEMA3B,
NPRL2, CYB561D2, ENSG00000272104, TMEM115, CISH, MAPKAPK3, MANF, ENSG00000288988, GNL3, PBRM1, DCP1A, SELENOK, ENSG00000289063, RPP14, HTD2, CEP15, PTPRG-AS1, CADPS, TMF1, AC104435.2, LINC02050, DCBLD2, AC091212.1, TRMT10C, CEP97,
NECTIN3, ENSG00000242242, GTPBP8, AC074044.1, RMP64, NEPRO-AS1, SPICE1, ENSG00000285943, USF3, TMEM39A, POGLUT1, LRRC58, BTNL12P, GOLGB1, ENSG00000288868, WDR5B, ENSG00000242531, WDR5B-DT, PARP9, DTX3L, SEMA5B, UMPS, ENSG00000288713, SEC61A1, RUVBL1,
EEFSEC, FAM86HP, PIK3R4, ENSG00000250129, UBA5, ACAD11, NPHP3, NPHP3-AS1, NPHP3-ACAD11, BFSP2-AS1, STAG1, STAG1-DT, ESYT3, PLS1, CHST2, GYG1, RNF13, ERICH6, ERICH6-AS1, ENSG00000290079, TRIM59, TRIM59-IFT80, B3GALNT1, SPTSSB, MYNN,
RPL22L1, FNDC3B, ECT2, GNB4, RPL29P34, PEX5L, CCDC39-AS1, CCDC39, ATP11B, ENSG00000240063, DCUN1D1, YEATS2, EIF2B5, ENSG00000272721, DVL3, VPS8, MAP3K13, SENP2, IGF2BP2, LPP, LPP-AS2, CCDC50, LOC124906319, MB21D2, HES1,
ATP13A3, ENSG00000233058, AC046143.2, ENSG00000224614, ENSG00000260261, AC128709.1, LRCH3, ENSG00000226435, ENSG00000291192, ATP5ME, MYL5, FAM53A, SLBP, TACC3, TMEM129, NELFA, NOP14, GRK4, LYAR, ZBTB49, STK32B, TBC1D14, SH3TC1, LAP3, LCORL,
RBPJ, UBE2K, N4BP2, RBM47, RNA5SP160, NIPAL1, CNGA1, CHIC2, ENSG00000287534, CLOCK, EXOC1-AS1, POLR2B, UBA6, UBA6-DT, YTHDC1, ADAMTS3, EREG, RCHY1, THAP6, MRPL1, HNRNPDL, ENOPH1, THAP9, THAP9-AS1, PLAC8,
HPSE, CDS1, KLHL8, HERC5, TIGD2, ADH5, LOC100507053, MTTP, TRMT10A, DNAJB14, PAPSS1, ELOVL6, ALPK1, MAD2L1, ENSG00000250938, EXOSC9, BBS12, ENSG00000224786, SCLT1, C4orf33, NOCT, ENSG00000145391, AC112236.2, MGST2, NOAZFP,
USP38, USP38-DT, OTUD4, TMEM184C, ENSG00000251298, DCLK2, PALLD, AC080188.1, SAP30, SAP30-DT, SPCS3, SPCS3-AS1, ENSG00000289149, ENSG00000177822, AC108142.1, DCTD, IRF2, IRF2-DT, AC099343.4, CASP3, PRIMPOL, LINC02434, LINC02982, LPCAT1, MED10,
ENSG00000287031, CCT5, ATPSCKMT, ANKRD33B, TRIO, SKP2, LMBRD2, ANXA2R-AS1, ENSG00000177738, ARL15, ENSG00000288957, SLC38A9, ELOVL7, KIF2A, ENSG00000288643, CCNB1, AC010273.2, MARVELD2, MCCC2, TNPO1, POC5, AGGF1, ENSG00000285000, SCAMP1, SCAMP1-AS1,
MSH3, DHFR, ATG10, MEF2C-AS2, ADGRV1, SLF1, KIAA0825, AC025766.1, CAST, ERAP1, LNPEP, AC009126.1, SLCO4C1, APC, TMED7, TMED7-TICAM2, HSD17B4, CEP120, ENSG00000248752, SLC12A2, SLC12A2-DT, AC063976.1, GDF9, UQCRQ, AFF4,
AFF4-DT, C5orf24, PCBD2, ENSG00000279799, MATR3, SPATA24, STING1, UBE2D2, PURA, ANKHD1, ANKHD1-DT, ANKHD1-EIF4EBP3, VTRNA1-2, PCDHAC2, AC010223.1, RELL2, HDAC3, DELE1, GNPDA1, SLC26A2, DCTN4, TNIP1, ENSG00000289970, GLRA1, GALNT10,
HAVCR2, MED7, ENSG00000279204, WWC1, FBXW11, ENSG00000288799, STK10, CREBRF, BNIP1, ENSG00000253172, HRH2, RNF44, FGFR4, B4GALT7, HNRNPAB, ENSG00000289390, SQSTM1, TBC1D9B, TRIM52, ENSG00000248275, WRNIP1, SERPINB6, LINC01011, FAM50B, AL138831.2,
ENSG00000288904, PRP4K, AL138831.1, SSR1, TMEM14C, ENSG00000145979, ENSG00000289257, CAP2, TPMT, KDM1B, DEK, DCDC2, ENSG00000288851, H4C5, H3C6, ABT1, H2BC12, ZKSCAN4, SCAND3, SCAND3-AS1, TRIM27, TRIM15, TRIM26, ATAT1, DHX16,
MDC1, FLOT1, ENSG00000272273, SFTA2, ENSG00000233529, PSORS1C1, MICB, C6orf47, HSPA1A, HSPA1L, HSPA1B, ENSG00000285565, ENSG00000289829, ATF6B, AGPAT1, BRD2, SLC39A7, RXRB, BAK1, HMGA1, RPS10, RPS10-NUDT3, CMTR1, BTBD9, KIF6,
TUBBP9, LRFN2, CCND3, MRPS10, CNPY3, ENSG00000287825, RRP36, CUL9, ZNF318, ENSG00000287055, SLC35B2, CDC5L, TRAM2, TRAM2-AS1, FBXO9, LOC128031835, ELOVL5, GCLC, DST, ADGRB3, OGFRL1, KHDC1, KHDC1-AS1, ENSG00000243501, TTK,
PGM3, RWDD2A, TBX18, ENSG00000111850, BACH2, ENSG00000260271, KLHL32, MMS22L, MIR2113HG, FBXL4, CCNC, MTRES1, BEND3, NR2E1, WASF1, CDC40, AMD1, KPNA5, HDDC2, HEY2, HEY2-AS1, MED23, ENPP3, RPS12, SNORD101,
SGK1, LOC124901407, MTFR2, IFNGR1, ADGRG6, FUCA2, ENSG00000257065, PLAGL1, SHPRH, LOC102723831, FBXO5, AL080276.2, ARID1B, TMEM242, ENSG00000271040, ZDHHC14, AL117344.2, SNX9, SYNJ2, IGF2R, GET4, ADAP1, MAD1L1, RNF216P1, WIPI2,
TNRC18, ENSG00000290091, RAC1, KDELR2, DAGLB, INTS15, COXFA4, AC007029.1, AHR, LOC101927609, ENSG00000283321, SP4, ENSG00000290069, RAPGEF5, NUP42, SNX10, LOC124901616, YAE1-DT, YAE1, RALA, AC004837.4, ENSG00000188185, LINC01448, CCM2, ZNF736,
ZNF107, TPST1, LINC00174, LINC03011, POM121, ABHD11, ENSG00000242073, POM121C, HIP1, RHBDD2, TMEM120A, HSPB1, ENSG00000289059, PTPN12, PHTF2, TMEM60, DBF4, SLC25A40, CYP51A1, CYP51A1-AS1, SMURF1, ARPC1B, ZNF3, COPS6, MBLAC1,
AC073842.2, AGFG2, PCOLCE-AS1, TRIM56, SERPINE1, FBXL13, ARMC10, AC005050.3, LINC02577, LAMB1, NRCAM, IFRD1, LOC128031837, ENSG00000288640, TMEM168, MDFIC, CAPZA2, ZNF800, ENSG00000289434, SMO, AHCYL2, NRF1, AC078846.1, LOC105375501, ENSG00000290319,
CEP41, TRIM24, RNU1-58P, SLC37A3, PDIA4, ZNF783, ZNF777, ZNF746, CDK5, LINC01003, LMBR1, MNX1, ENSG00000243479, UBE3C, DNAJB6, FBXO25, CLDN23, MSRA, ENSG00000260093, AC034111.2, VPS37A, CNOT7, MTUS1, MTUS1-DT, PPP3CC,
EGR3, ADRA1A, DCTN6, DCTN6-DT, POFUT3, AP3M2, AC103724.3, SPIDR, NSMAF, RAB2A, ENSG00000251396, AC090577.1, SULF1, LACTB2, XKR9, ENSG00000285579, EYA1, KCNB2, TERF1, RDH10-AS1, SNX16, LINC02235, LRRCC1, E2F5, ENSG00000260493,
RBIS, CA13, ENSG00000258256, WWP1, RNU6-925P, NBN, DPY19L4, CFAP418, CFAP418-AS1, LAPTM4B, NIPAL2, RNF19A, YWHAZ, ENSG00000253395, GRHL2, GRHL2-DT, ENSG00000289048, ENSG00000289653, AZIN1, ENSG00000253320, FZD6, LOC105369147, OXR1, RAD21, RAD21-AS1,
MIR3610, MED30, EXT1, DSCC1, MTBP, MRPL13, AC037486.1, DERL1, ZNF572, CYRIB, ENSG00000253720, LOC124902026, EFR3A, DNAAF11, ZFAT, THEM6, LNCOC1, LY6E, ENSG00000247317, ENSG00000255050, GFUS, MROH1, KIFC2, ZNF16, ENSG00000255530,
C8orf33, DOCK8-AS1, AL158832.1, DMRT3, PLGRKT, UHRF2, DMAC1, AL137017.1, KLHL9, CDKN2A, TUSC1, IFT74, PLAA, TZMP1, SMU1, SPINK4, NOL6, DCAF12, NUDT2, KIF24, LOC730098, AL162231.2, ENSG00000261215, SPAG8, AL512604.3,
EBLN3P, ZCCHC7, LOC105376034, SHB, RNA5SP283, LINC01410, AL512625.3, TRPM3, CARNMT1, IDNK, ISCA1, ENSG00000289123, FAM120AOS, CDC14B, XPA, ANKS6, SEC61B, ALG2, STX17, ENSG00000255145, LINC03094, SMC2, SLC44A1, EPB41L4B, UGCG,
PTBP3, KIAA1958, ENSG00000230185, SNX30, SNX30-DT, ZFP37, PRPF4, CDC26, WDR31, BSPRY, POLE3, C9orf43, CDK5RAP2, PHF19, C5, CNTRL, RAB14, STOM, LOC102723324, DENND1A, NEK6, NR6A1, PPP6C, HSPA5, HSPA5-DT,
ZBTB43, TOR2A, DYNC2I2, TBC1D13, SPOUT1, SH3GLB2, LINC01503, C9orf50, ENSG00000224988, FAM78A, ENSG00000289000, SETX, MED22, RPL7A, SURF1, SURF2, VAV2, RXRA, OLFM1, LOC101928525, PHPT1, ENSG00000288873, SSNA1, ANAPC2, TOR4A,
MRPL41, DPH7, ARRDC1, ENSG00000283411, ARSD, HCCS, HCCS-DT, MBTPS2, CXorf58, APOO, MAGEB2, RPGR, LINC03099, ATP6AP2, CXorf38, KRABD4, ZNF182, SPACA5, PIM2, CCDC22, ENSG00000230216, GSPT2, MAGED2, APEX2, MTMR8,
MIR223HG, YIPF6, ENSG00000289038, NONO, PIN4, RPS4X, UPRT, ABCB7, TSPAN6, ARMCX5, ARMCX5-GPRASP2, LL0XNC01-250H12.3, FAM199X, TMEM164, AMMECR1, SLC6A14, NKRF, ENSG00000289864, RPL39, LOC107985694, MCTS1, XIAP, SLC25A14, RBMX2, RAP2C,
RAP2C-AS1, RPL21P133, SMIM10, MMGT1, SLC9A6, HCFC1, IRAK1, MIR718, UBL4A, SLC10A3, CMC4, BRCC3, MTCP1, DDX3Y
